Organism: Rattus norvegicus
Source: Gene Ontology annotations
Aspect: biological process
Further genes annotated only to more specific terms: 2091
Evidence codes: IBA biological aspect of ancestor; IDA direct assay; IEA electronic annotation; IEP expression pattern; IMP mutant phenotype; ISO sequence orthology; ISS sequence or structural similarity; NAS non-traceable author statement; TAS traceable author statement

Genes annotated directly (83):
- Pde5a (phosphodiesterase 5A): involved in, IEP PMID:9370351
- Rgs9 (regulator of G-protein signaling 9): involved in, IEP PMID:16153714
- Efnb1 (ephrin B1): involved in, IMP PMID:12139920
- Dll1 (delta like canonical Notch ligand 1): involved in, NAS PMID:8923452
- Bdnf (brain-derived neurotrophic factor): involved in, IDA PMID:12427830; IEA
- Ptprr (protein tyrosine phosphatase, receptor type, R): involved in, IEP PMID:7814416
- Hmgb1 (high mobility group box 1): involved in, IMP PMID:1885601
- Gng8 (G protein subunit gamma 8): involved in, IEP PMID:7896821
- Tpp1 (tripeptidyl peptidase 1): involved in, ISO; ISS PMID:14609438
- Fgf18 (fibroblast growth factor 18): involved in, IMP PMID:9660775
- Tfap2a (transcription factor AP-2 alpha): involved in, IBA; ISO
- Hmgb2 (high mobility group box 2): involved in, IDA PMID:11279268
- Nrsn1 (neurensin 1): involved in, IBA; IEA; ISO
- Snx27 (sorting nexin 27): involved in, NAS PMID:12740601
- Ptpro (protein tyrosine phosphatase, receptor type, O): involved in, NAS PMID:9032477
- Mag (myelin-associated glycoprotein): involved in, IEP PMID:2464408
- Arhgap4 (Rho GTPase activating protein 4): involved in, IEP PMID:12414125; IBA
- Hdac7 (histone deacetylase 7): involved in, TAS PMID:12711221
- Pou3f2 (POU class 3 homeobox 2): involved in, ISS; ISO
- Ctf1 (cardiotrophin 1): involved in, IDA PMID:11932952; IBA; IEA
- Cln8 (CLN8, transmembrane ER and ERGIC protein): involved in, ISS; IBA; IEA; ISO
- Ntf3 (neurotrophin 3): involved in, IMP PMID:2164684; IEA
- Avil (advillin): involved in, IDA PMID:11849295
- Hbegf (heparin-binding EGF-like growth factor): involved in, TAS PMID:11956950
- Neurog1 (neurogenin 1): involved in, NAS PMID:8858147
- Sigmar1 (sigma non-opioid intracellular receptor 1): involved in, IDA PMID:12438547
- Ret (ret proto-oncogene): acts upstream of or within, ISO | involved in, IEA
- Thbs4 (thrombospondin 4): involved in, IDA PMID:7490284
- Gap43 (growth associated protein 43): involved in, IEP PMID:2437653
- Nav2 (neuron navigator 2): involved in, IDA PMID:11904404
- Barhl2 (BarH-like homeobox 2): involved in, IDA PMID:9698441
- Scn3b (sodium voltage-gated channel beta subunit 3): involved in, IEP PMID:19269275
- Hmgb2l1 (high mobility group box 2-like 1): involved in, IDA PMID:11279268
- Kalrn (kalirin, RhoGEF kinase): involved in, IDA PMID:12177196
- Ank2 (ankyrin 2): involved in, IEP PMID:9832159
- Scn2a (sodium voltage-gated channel alpha subunit 2): acts upstream of or within, ISS; ISO
- Sox11 (SRY-box transcription factor 11): involved in, ISS; IEA; ISO
- Nlgn1 (neuroligin 1): involved in, ISS; ISO
- Vegfa (vascular endothelial growth factor A): involved in, IDA PMID:12181492; NAS PMID:15258583
- Nrp1 (neuropilin 1): involved in, NAS PMID:9288754
- Ppt1 (palmitoyl-protein thioesterase 1): involved in, IBA; ISO; ISS PMID:8895569
- Plppr1 (phospholipid phosphatase related 1): involved in, IMP PMID:14750979
- Myo1b (myosin Ib): involved in, NAS PMID:8449985
- Nr2f1 (nuclear receptor subfamily 2, group F, member 1): involved in, IDA PMID:7797489; IBA
- Dpf1 (double PHD fingers 1): involved in, IDA PMID:1454523; ISS; IBA; ISO
- Bhlhe41 (basic helix-loop-helix family, member e41): involved in, NAS PMID:9532582
- Fut9 (fucosyltransferase 9): involved in, IDA PMID:11675393
- Grip1 (glutamate receptor interacting protein 1): involved in, IMP PMID:11931740
- Map1b (microtubule-associated protein 1B): involved in, IEP PMID:9260743; IEA
- Rbfox2 (RNA binding fox-1 homolog 2): involved in, IEA; IBA
- Ascl1 (achaete-scute family bHLH transcription factor 1): involved in, IDA PMID:11923194; IEA; ISO
- Cntf (ciliary neurotrophic factor): involved in, IDA PMID:11932952
- Erbb4 (erb-b2 receptor tyrosine kinase 4): acts upstream of or within, ISO | involved in, ISS
- Disc1 (DISC1 scaffold protein): involved in, IMP PMID:12506198
- Nrg1 (neuregulin 1): acts upstream of or within, ISO | involved in, IEA
- Smim3 (small integral membrane protein 3): involved in, NAS PMID:11288140
- Bhlhe40 (basic helix-loop-helix family, member e40): involved in, NAS PMID:9532582
- Cntn4 (contactin 4): involved in, ISO; ISS PMID:15106122
- Myt1l (myelin transcription factor 1-like): involved in, ISS; IEA; ISO
- Brinp2 (BMP/retinoic acid inducible neural specific 2): acts upstream of or within, ISO | involved in, IEP PMID:15193423
- Rbm45 (RNA binding motif protein 45): involved in, IEP PMID:12220514
- Brinp3 (BMP/retinoic acid inducible neural specific 3): acts upstream of or within, ISO | involved in, IEP PMID:15193423
- Fnbp1 (formin binding protein 1): involved in, IDA PMID:12244061
- Scn2b (sodium voltage-gated channel beta subunit 2): involved in, IEP PMID:19269275
- Csrp1 (cysteine and glycine-rich protein 1): involved in, NAS PMID:7816640
- Amigo3 (adhesion molecule with Ig like domain 3): involved in, IDA PMID:12629050
- Kremen1 (kringle containing transmembrane protein 1): involved in, NAS PMID:11267660
- Hmgb2l2 (high mobility group box 2 like 2): involved in, IDA PMID:11279268
- Alk (ALK receptor tyrosine kinase): involved in, IDA PMID:11121404; IEA
- Grik1 (glutamate ionotropic receptor kainate type subunit 1): involved in, IMP PMID:1977421
- Mobp (myelin-associated oligodendrocyte basic protein): involved in, IEP PMID:8551331
- Tnr (tenascin R): involved in, TAS PMID:9925948; IBA
- Ptprf (protein tyrosine phosphatase, receptor type, F): involved in, IDA PMID:12716943; IBA; IEA
- Sh2b2 (SH2B adaptor protein 2): involved in, IMP PMID:9856458
- Elavl4 (ELAV like RNA binding protein 4): involved in, IEP PMID:9729424
- Pdpn (podoplanin): involved in, IEP PMID:8652186
- Nrn1 (neuritin 1): involved in, IDA PMID:9122250; IEA
- Scn3a (sodium voltage-gated channel alpha subunit 3): involved in, IEP PMID:19269275
- Glrb (glycine receptor, beta): involved in, IEA; ISO; ISS PMID:8717357
- Dbn1 (drebrin 1): involved in, IEP PMID:1611026
- Actl6b (actin-like 6B): involved in, IBA; IEA; ISO
- Gdnf (glial cell derived neurotrophic factor): acts upstream of or within, ISO | involved in, IEA
- Intu (inturned planar cell polarity protein): involved in, ISS; IBA; ISO

Genes annotated directly: acts upstream of or within, ISO (48):
- Ankrd11 (ankyrin repeat domain 11)
- Apob (apolipoprotein B)
- Bax (BCL2 associated X, apoptosis regulator)
- Bmpr1a (bone morphogenetic protein receptor type 1A)
- Borcs5 (BLOC-1 related complex subunit 5)
- Caprin1 (cell cycle associated protein 1)
- Ccdc39 (coiled-coil domain 39 molecular ruler complex subunit)
- Dok4 (docking protein 4)
- Dph5 (diphthamide biosynthesis 5)
- Dpysl3 (dihydropyrimidinase-like 3)
- Drgx (dorsal root ganglia homeobox)
- Epm2a (EPM2A glucan phosphatase, laforin)
- Erbb2 (erb-b2 receptor tyrosine kinase 2)
- Fos (Fos proto-oncogene, AP-1 transcription factor subunit)
- Gabrb3 (gamma-aminobutyric acid type A receptor subunit beta 3)
- Gal (galanin and GMAP prepropeptide)
- Gata3 (GATA binding protein 3)
- Hes6 (hes family bHLH transcription factor 6)
- Hoxa1 (homeobox A1)
- Hsd17b7 (hydroxysteroid (17-beta) dehydrogenase 7)
- Ift88 (intraflagellar transport 88)
- Igf1 (insulin-like growth factor 1)
- Kat2a (lysine acetyltransferase 2A)
- Kctd11 (potassium channel tetramerization domain containing 11)
- Lhx2 (LIM homeobox 2)
- Lypd6 (Ly6/Plaur domain containing 6)
- Nes (nestin)
- Nkx2-2 (NK2 homeobox 2)
- Nodal (nodal growth differentiation factor)
- Nr4a2 (nuclear receptor subfamily 4, group A, member 2)
- Ntrk1 (neurotrophic receptor tyrosine kinase 1)
- Numb (NUMB, endocytic adaptor protein)
- Numbl (NUMB-like, endocytic adaptor protein)
- Olig2 (oligodendrocyte transcription factor 2)
- Pex2 (peroxisomal biogenesis factor 2)
- Plxna4 (plexin A4)
- Pofut1 (protein O-fucosyltransferase 1)
- Pou4f1 (POU class 4 homeobox 1)
- Pura (purine rich element binding protein A)
- Rab23 (RAB23, member RAS oncogene family)
- Rtn4 (reticulon 4)
- Sema3a (semaphorin 3A)
- Slc1a2 (solute carrier family 1 member 2)
- Slitrk1 (SLIT and NTRK-like family, member 1)
- Tsc1 (TSC complex subunit 1)
- Vax1 (ventral anterior homeobox 1)
- Vps13a (vacuolar protein sorting 13 homolog A)
- Zic2 (Zic family zinc finger 2)

Genes annotated directly: involved in, IEA (37):
Prps1l3, Erbb3, Il1rapl2, Dner, Prop1, Nrg2, Nrtn, Prox1, Neurod6, Neurod2, Neurod1, Ankle2, Efnb3, Rbfox3, Cd9, Aplp1, Sema5a, Nrg3, Vldlr, Ndp, Neurod4, Rbfox1, Ift122, Tbc1d23, Prps1l1,
Pafah1b1, Dscaml1, Llgl1, Gfra3, Scn11a, Ngf, Pmp22, Ptprs, Otog, Ntf4, Artn, Nr2e1

Genes annotated directly: involved in, IBA (60):
- Kctd8 (potassium channel tetramerization domain containing 8)
- Mamdc4 (MAM domain containing 4)
- Gfral (GDNF family receptor alpha like)
- Dlg1 (discs large MAGUK scaffold protein 1)
- Cntnap5bl1 (contactin associated protein family member 5B like 1)
- Cntnap1 (contactin associated protein 1)
- Cntnap5a (contactin associated protein-like 5A)
- Srgap2 (SLIT-ROBO Rho GTPase activating protein 2)
- Gfra4 (GDNF family receptor alpha 4)
- Nrxn2 (neurexin 2)
- Nr2f2 (nuclear receptor subfamily 2, group F, member 2)
- C11h3orf70 (similar to human chromosome 3 open reading frame 70)
- Rxra (retinoid X receptor alpha)
- Cntnap2 (contactin associated protein 2)
- Usp33 (ubiquitin specific peptidase 33)
- Cntnap4 (contactin associated protein family member 4)
- Tgfbr2 (transforming growth factor, beta receptor 2)
- Nrxn3 (neurexin 3)
- Kctd12b (potassium channel tetramerization domain containing 12b)
- Srgap1 (SLIT-ROBO Rho GTPase activating protein 1)
- Igf2bp3 (insulin-like growth factor 2 mRNA binding protein 3)
- Nav3 (neuron navigator 3)
- Mertk (MER proto-oncogene, tyrosine kinase)
- Ctf2 (cardiotrophin 2)
- Rxrb (retinoid X receptor beta)
- Apc (APC regulator of WNT signaling pathway)
- Acvr1c (activin A receptor type 1C)
- Nrxn1 (neurexin 1)
- Nav1 (neuron navigator 1)
- Dlg4 (discs large MAGUK scaffold protein 4)
- Igf2bp1 (insulin-like growth factor 2 mRNA binding protein 1)
- Kctd12 (potassium channel tetramerization domain containing 12)
- Dlg3 (discs large MAGUK scaffold protein 3)
- Tyro3 (TYRO3 protein tyrosine kinase)
- Boc (BOC cell adhesion associated, oncogene regulated)
- Cntnap3 (contactin associated protein family member 3)
- Mdga2 (MAM domain containing glycosylphosphatidylinositol anchor 2)
- Cspg4 (chondroitin sulfate proteoglycan 4)
- Egflam (EGF-like, fibronectin type III and laminin G domains)
- Agrn (agrin)
- Fn1 (fibronectin 1)
- Mdga1 (MAM domain containing glycosylphosphatidylinositol anchor 1)
- Acvr1b (activin A receptor type 1B)
- Cntnap5c (contactin associated protein-like 5C)
- Tgfbr1 (transforming growth factor, beta receptor 1)
- Cntnap5b (contactin associated protein family member 5B)
- Dlg2 (discs large MAGUK scaffold protein 2)
- Pax3 (paired box 3)
- Pax8 (paired box 8)
- Nr2f6 (nuclear receptor subfamily 2, group F, member 6)
- Lrp6 (LDL receptor related protein 6)
- Ldb2 (LIM domain binding 2)
- Rxrg (retinoid X receptor gamma)
- Lama4 (laminin subunit alpha 4)
- Nova1 (NOVA alternative splicing regulator 1)
- Usp20 (ubiquitin specific peptidase 20)
- Cdon (cell adhesion associated, oncogene regulated)
- Igf2bp2 (insulin-like growth factor 2 mRNA binding protein 2)
- Cspg4b (chondroitin sulfate proteoglycan 4B)
- Pax7 (paired box 7)

Genes annotated directly: involved in, IEA; ISO (5):
- Ep400 (E1A binding protein p400)
- Map1s (microtubule-associated protein 1S)
- Mylip (myosin regulatory light chain interacting protein)
- Vps13b (vacuolar protein sorting 13 homolog B)
- Zmynd8 (zinc finger, MYND-type containing 8)

Genes annotated directly: involved in, ISO (25):
- Actl6a (actin-like 6A)
- Adnp2 (ADNP homeobox 2)
- Atxn10 (ataxin 10)
- Cer1 (cerberus 1, DAN family BMP antagonist)
- Chrna3 (cholinergic receptor nicotinic alpha 3 subunit)
- Dpf3 (double PHD fingers 3)
- Ess2 (ess-2 spliceosome associated protein)
- Irf2bpl (interferon regulatory factor 2 binding protein-like)
- Mark4 (microtubule affinity regulating kinase 4)
- Mbd5 (methyl-CpG binding domain protein 5)
- Mbnl1 (muscleblind-like splicing regulator 1)
- Mir135b (microRNA 135b)
- Nbl1 (NBL1, DAN family BMP antagonist)
- Ndufv2 (NADH:ubiquinone oxidoreductase core subunit V2)
- Pax6 (paired box 6)
- Pcsk2 (proprotein convertase subtilisin/kexin type 2)
- Phf10 (PHD finger protein 10)
- Prps1 (phosphoribosyl pyrophosphate synthetase 1)
- Sdha (succinate dehydrogenase complex flavoprotein subunit A)
- Smarca4 (SWI/SNF related BAF chromatin remodeling complex subunit ATPase 4)
- Sox4 (SRY-box transcription factor 4)
- Srrm4 (serine/arginine repetitive matrix 4)
- Tead2 (TEA domain transcription factor 2)
- Utp11 (UTP11, small subunit processome component)
- Zc4h2 (zinc finger C4H2-type containing)

Genes annotated directly: acts upstream of or within, ISO | involved in, IBA (4):
- Wdpcp (WD repeat containing planar cell polarity effector)
- Gfra1 (GDNF family receptor alpha 1)
- Gfra2 (GDNF family receptor alpha 2)
- Cables1 (Cdk5 and Abl enzyme substrate 1)

GO term: nervous system development
The process whose specific outcome is the progression of nervous tissue over time, from its formation to its mature state.
Identifier: GO:0007399
Parent terms: is a system development; is a animal gross anatomical part developmental process
Child terms with annotated genes: ensheathment of neurons (157); synapse assembly (129); central nervous system development (1172); peripheral nervous system development (86); notochord formation (4); prechordal plate formation (1); nerve development (125); neural tube development (191); neurogenesis (1595); determination of left/right asymmetry in nervous system (2); autonomic nervous system development (52); branching morphogenesis of a nerve (6); synapse maturation (22); ganglion development (27)
